Organism: Homo sapiens
Source: Rat Genome Database disease ontology annotations
Evidence codes: IAGP association of genotype and phenotype; IEP expression pattern

Genes annotated directly (7):
- AKT1 (AKT serine/threonine kinase 1): severity, IEP PMID:22685591
- HLA-A (major histocompatibility complex, class I, A): susceptibility, IAGP PMID:12543794
- HLA-DQB1 (major histocompatibility complex, class II, DQ beta 1): susceptibility, IAGP PMID:12543794
- HLA-DRB1 (major histocompatibility complex, class II, DR beta 1): susceptibility, IAGP PMID:12543794
- MMP13 (matrix metallopeptidase 13): IEP PMID:10027405
- NOS3 (nitric oxide synthase 3): disease progression, IAGP PMID:15196865
- TP53 (tumor protein p53): IAGP from ClinVar PMID:15851479; IAGP from ClinVar PMID:16258005

Further genes annotated to more specific terms (4):
- CDC25A (cell division cycle 25A)
- CDC25B (cell division cycle 25B)
- CDC25C (cell division cycle 25C)
- SFN (stratifin)

Disease: vulva cancer
A female reproductive organ cancer that is located in the vulva.
Identifier: DOID:1245
Synonyms: cancer of the vulva; cancer of vulva; Ca vulva; malignant neoplasm of vulva; malignant tumor of vulva; malignant vulvar tumor
Parent terms: is a female reproductive organ cancer; is a Vulvar Neoplasms
Child terms with annotated genes: vulva carcinoma (4)
